# HOXA6 (homeobox A6)

Organism: Homo sapiens
Source: ChEA3 tissue library, all tissues
Content: genes co-expressed with the factor in samples of this tissue

Co-expressed genes (300):
HOXA5, HOXA9, HOXA10, IRS4, HOXB6, FOXC1, HOXA3, HOXA4, RP11-57A24.2, ALKBH6, ZNF703, ECEL1P1, ANKRD30BL, RAB37, KLHL15, FAM184B, CAT, RP11-479F13.1, HOXB3, MACROH2A1, RP6-24A23.6, PRSS57, RP11-382B18.5, LTC4S, RP11-403P17.5,
ETS2, P2RX1, NAPRT, BMS1P2, PHYKPL, AC011330.5, EFCAB8, GOLGA8M, ZNF408, ACTG1P12, FES, HOXB5, RITA1, YDJC, CALHM6, SPINK2, DIPK1B, DDX12P, TUBAP4, AC010492.2, ARHGAP9, RP11-403I13.4, AC017081.1, AC017081.3, BCOR,
HOXA11, FAM30B, P3H4, SH3GL1P2, MS4A4E, ZNF503, RNASE2, CSPG4P11, MPL, FAM30C, PDPK2P, NBPF1, FLT3, SPEN, AL023875.1, ZBTB45P1, NEURL4, STAG3L3, AC010970.2, WFIKKN2, RP11-432N13.2, MYLK4, SYNE3, RASSF1, CTD-2547E10.6,
AC004381.8, MTRNR2L13, RP11-22B23.1, H2AC19, RP11-23J9.7, CDCA4P4, UBA52P5, OR2C3, POLDIP2, HOXB2, RP11-123K3.4, URB2, CD34, LINC03043, RNF123, TRIM34, HOXD11, TSPAN32, INKA1, AC131097.4, AC027682.1, CHUK, CSPG4P13, MYH4, HOXA7,
LMOD1, GOLGA8N, FPGS, RP11-848P1.9, GATA2, MBD1, RFX8, RP11-163O19.8, ABO, CLSTN2, RORC, BRD2, FUT4, DEAF1, FRG1, MAZ, RARRES2P2, YTHDF3, OR6R2P, POTEKP, ANKRD28, RP11-543E8.2, RPSAP23, EWSR1, GPAA1P1,
CSPG4P10, RP11-80H5.5, SERPINB1, MSRB3, NAA80, RP11-106M3.2, RP11-343C2.9, RP11-885B4.2, MYB, HGS, CAPN3, H2BC3, ZFP36L2, DDX28, DDX11L8, RPL34P33, RP11-124D2.7, ZNRF2P2, TLE3, BEND3P3, TICRR, RPL7P5, EEF1A1P27, EXOSC5, HOXA1,
PKN3, MTND5P10, MRPL16, MRPL38, IMP3, SLC39A3, RPS23P7, BMS1P7, SIRPAP1, RP11-167N4.4, SCAND1, CTD-2651B20.5, HOXD10, BP-2171C21.2, AL365273.1, MTR, PCBP2, ATP8B4, COPZ2, ANKRD49, HOXC4, SERTM2, DGLUCY, RPSAP25, RPL37P15,
AK2, IGHJ1, BMS1P3, ADCY3, OGFOD2, BMS1P4, MYH13, MPG, ENPP7P4, AMMECR1L, ARL6IP4, BMS1P1, HAPSTR1, PGM5P4, RP11-303G3.6, HPCAL1, RBM15, RP11-299J3.6, VPS51, RP11-347C18.1, RP11-505K9.4, AC090453.1, UBAP1, KNOP1P2, CHST12,
RP5-837J1.1, FXYD5, CHTOP, RP11-92C4.4, RP3-403A15.1, DDX11, H1-10, DYTN, SMURF2P1, BAHCC1, PDXDC1, C1QBP, HSH2D, AF011889.5, SPNS3, SF3B3, TMEM270, HOXB9, C9orf43, RPL19P14, RRP7BP, RP11-1223D19.2, IFT54, HOXA13, LA16C-306E5.2,
GNA15, GTF3A, ARMH1, IRAK3, GLUD1P6, PRMT2IP, ARHGAP22, DUS3L, DEFB109D, SPTLC1P1, ANKRD34A, CTD-2313N18.7, DUXAP9, RP11-627K11.3, SCARF1, RHEX, RNF220, HOXD8, HHEX, BCKDK, SRCAP, CLN5, STAG3L5P, TALDO1, GEMIN4,
LYL1, ATE1OSP, AVP, PPP1R2, P2RY8, GAPDHS, COL5A3, ZPR1P1, SH2D1B, NFE2, ARIH2, RP11-101E3.5, SMIM24, ADAMTS1, AC092573.2, RP11-829H16.5, IQGAP2, UBE2NL, HOXB4, STRIP1, LRRC75A, KATNAL2, C3orf80, HOXD3, RP11-697N18.3,
AC097374.2, HOXD13, RP11-39E3.5, TSC22D3, SLC37A1, RP1-146I3.1, RP11-458D21.5, C5orf58, GFOD3P, CD99P1, RCC1L, AKR7A2, MYO18A, DDX11L5, GRWD1, GXYLT1, AC093724.2, ETF1P1, SH3KBP1, GPR79P, ICAM3, PMCHL1, EGFEM1P, FAM216A, FAM91A3P
